Organism: Homo sapiens
Source: DisGeNET, all sources
Class: Anatomical Abnormality

Score 0.3 or more (1):
- THAS (thoracoabdominal syndrome)

Score 0.1 to 0.3 (6):
- COL1A1 (collagen type I alpha 1 chain)
- COL3A1 (collagen type III alpha 1 chain)
- AEBP1 (AE binding protein 1)
- POGZ (pogo transposable element derived with ZNF domain)
- NXN (nucleoredoxin)
- TWIST2 (twist family bHLH transcription factor 2)

Score below 0.1, mostly text-mined (6):
- DUSP3 (dual specificity phosphatase 3)
- NHS (NHS actin remodeling regulator)
- P4HB (prolyl 4-hydroxylase subunit beta)
- PKD1 (polycystin 1, transient receptor potential channel interacting)
- CHPT1 (choline phosphotransferase 1)
- DHDDS (dehydrodolichyl diphosphate synthase subunit)

Disease: Ventral Hernia
UMLS: C0019326
